Organism: Drosophila melanogaster
Source: FlyEnrichr library GO Biological Process GeneRIF
Set type: genes linked to the term through PubMed papers that mention both

Genes (9):
- baz (bazooka)
- Cds (CDP-diacylglycerol synthase)
- Galphaq (G protein alpha subunit q)
- inaE (inactivation no afterpotential E)
- Plc21C (Phospholipase C at 21C)
- rdgA (retinal degeneration A)
- mTor (mechanistic Target of rapamycin)
- trp (transient receptor potential)
- trpl (transient receptor potential-like)

Gene set: diacylglycerol metabolic process (GO:0046339)
